MRPS7 (Homo sapiens): relations recorded in MSigDB transcription factor motif sets

MRPS7 has its expression controlled by ATP12A; SP1.